# glycerol-3-phosphate dehydrogenase (NAD+) activity

Organism: Xenopus laevis
Source: Gene Ontology annotations
Aspect: molecular function
Evidence codes: IEA electronic annotation

Catalysis of the reaction: NAD+ + sn-glycerol 3-phosphate = dihydroxyacetone phosphate + H+ + NADH.

Genes annotated directly (2):
- gpd1.L (glycerol-3-phosphate dehydrogenase 1 L homeolog): enables, IEA
- gpd1l.L (glycerol-3-phosphate dehydrogenase 1 like L homeolog): enables, IEA

Identifier: GO:0141152
Synonyms: alpha-glycerol phosphate dehydrogenase (NAD) activity; alpha-glycerophosphate dehydrogenase (NAD) activity; glycerol phosphate dehydrogenase (NAD) activity; glycerol-3-phosphate dehydrogenase (NAD) activity; glycerol-3-phosphate dehydrogenase [NAD+] activity; glycerophosphate dehydrogenase (NAD) activity
Parent terms: is a glycerol-3-phosphate dehydrogenase [NAD(P)+] activity
